acid phosphatase activity
Candida tropicalis MYA-3404, Gene Ontology annotations

Catalysis of the reaction: an orthophosphoric monoester + H2O = an alcohol + phosphate, with an acid pH optimum.

Identifier: GO:0003993
Parent terms: is a phosphatase activity
Aspect: molecular function
Evidence codes: IEA electronic annotation

Genes annotated directly: enables, IEA (5):
AFL1, CTRG_00890, CTRG_00898, CTRG_00902, PHO114
